# negative regulation of complement activation

Organism: Rattus norvegicus
Source: Gene Ontology annotations
Aspect: biological process
Evidence codes: IDA direct assay; IEA electronic annotation; IMP mutant phenotype; ISO sequence orthology; ISS sequence or structural similarity

Any process that stops, prevents, or reduces the frequency, rate or extent of complement activation.

Genes annotated directly (6):
- Cd55 (CD55 molecule (Cromer blood group)): involved in, IDA PMID:10929073; ISO
- Cd59b (CD59b molecule): acts upstream of or within, ISO | involved in, ISO
- Clu (clusterin): involved in, ISS; ISO
- Cr1l (complement C3b/C4b receptor 1 like): acts upstream of or within, ISO | involved in, IMP PMID:11861390; IEA
- Cr2 (complement C3d receptor 2): involved in, IEA
- Masp1 (MBL associated serine protease 1): involved in, ISO

Further genes annotated to more specific terms (11):
- A2m (alpha-2-macroglobulin)
- C4bpa (complement component 4 binding protein, alpha)
- C4bpb (complement component 4 binding protein, beta)
- Cd46 (CD46 molecule)
- Cd46l1 (CD46 molecule like 1)
- LOC134480016 (urinary protein 3)
- Rup2l2 (urinary protein 2 like 2)
- Serping1 (serpin family G member 1)
- Susd4 (sushi domain containing 4)
- Vsig4 (V-set and immunoglobulin domain containing 4)
- Zp3r (zona pellucida 3 receptor)

Identifier: GO:0045916
Synonyms: down regulation of complement activation; down-regulation of complement activation; downregulation of complement activation; negative regulation of complement cascade
Parent terms: is a negative regulation of immune effector process; is a negative regulation of humoral immune response; is a regulation of complement activation
Regulates: negatively regulates complement activation
Child terms with annotated genes: negative regulation of complement activation, lectin pathway (2); negative regulation of activation of membrane attack complex (4); negative regulation of complement activation, alternative pathway (3); negative regulation of complement activation, classical pathway (8)
